GOLGA6L9 (Homo sapiens): relations recorded in curated interaction databases

GOLGA6L9 interacts with AIRIM (IntAct/BioGRID) [PMID 32296183]; ANKRD11 (IntAct/BioGRID) [PMID 32296183]; ARHGAP9 (IntAct/BioGRID) [PMID 32296183]; ASXL1 (IntAct/BioGRID) [PMID 32296183]; ATP6V1G1 (IntAct/BioGRID) [PMID 32296183]; ATPAF2 (IntAct/BioGRID) [PMID 32296183]; ATXN7L2 (BioGRID) [PMID 32296183]; AVPI1 (IntAct/BioGRID) [PMID 32296183]; BAG6 (IntAct/BioGRID) [PMID 32296183]; BAHD1 (IntAct/BioGRID) [PMID 32296183]; BANP (IntAct/BioGRID) [PMID 32296183]; BCL6B (IntAct/BioGRID) [PMID 32296183]; BHLHA9 (IntAct/BioGRID) [PMID 32296183]; BYSL (IntAct/BioGRID) [PMID 32296183]; C1orf35 (IntAct/BioGRID) [PMID 32296183]; C22orf15 (IntAct/BioGRID) [PMID 32296183]; C3 (IntAct/BioGRID) [PMID 32296183]; CABP2 (IntAct/BioGRID) [PMID 32296183]; CACNA1A (IntAct) [PMID 21078624]; CATIP (IntAct/BioGRID) [PMID 32296183]; CAVIN3 (IntAct/BioGRID) [PMID 32296183]; CBX8 (IntAct/BioGRID) [PMID 32296183]; CCDC116 (IntAct/BioGRID) [PMID 32296183]; CCDC120 (IntAct/BioGRID) [PMID 32296183]; CCDC146 (IntAct/BioGRID) [PMID 32296183].
GOLGA6L9 interacts with CCDC185 (IntAct/BioGRID) [PMID 32296183]; CCDC187 (BioGRID) [PMID 32296183]; CCHCR1 (IntAct/BioGRID) [PMID 32296183]; CDC37 (IntAct/BioGRID) [PMID 32296183]; CDC73 (IntAct/BioGRID) [PMID 32296183]; CDK18 (IntAct/BioGRID) [PMID 32296183]; CEP72 (IntAct/BioGRID) [PMID 32296183]; CEP95 (IntAct/BioGRID) [PMID 32296183]; CNNM3 (IntAct/BioGRID) [PMID 32296183]; CWF19L2 (IntAct/BioGRID) [PMID 32296183]; DAXX (IntAct/BioGRID) [PMID 32296183]; DEF6 (IntAct/BioGRID) [PMID 32296183]; DENND5A (IntAct/BioGRID) [PMID 32296183]; DES (IntAct/BioGRID) [PMID 32296183]; DISC1 (IntAct) [PMID 31413325]; DOCK2 (IntAct/BioGRID) [PMID 32296183]; DPF2 (IntAct/BioGRID) [PMID 32296183]; DUSP26 (IntAct/BioGRID) [PMID 32296183]; EAF1 (IntAct/BioGRID) [PMID 32296183]; EIF3D (IntAct/BioGRID) [PMID 32296183]; ENKD1 (IntAct/BioGRID) [PMID 32296183]; FAAP20 (IntAct/BioGRID) [PMID 32296183]; FAM107A (IntAct/BioGRID) [PMID 32296183]; FAM110A (IntAct/BioGRID) [PMID 32296183]; FAM161A (IntAct/BioGRID) [PMID 32296183].
GOLGA6L9 interacts with FAM161B (IntAct/BioGRID) [PMID 32296183]; FBXO28 (IntAct/BioGRID) [PMID 32296183]; FEM1A (IntAct/BioGRID) [PMID 32296183]; FLYWCH1 (IntAct/BioGRID) [PMID 32296183]; FXN (IntAct/BioGRID) [PMID 32296183]; GADD45GIP1 (IntAct/BioGRID) [PMID 32296183]; GAS2L2 (IntAct/BioGRID) [PMID 32296183]; GEM (IntAct/BioGRID) [PMID 32296183]; GLIS2 (IntAct/BioGRID) [PMID 32296183]; GPANK1 (IntAct/BioGRID) [PMID 32296183]; GTF2B (IntAct/BioGRID) [PMID 32296183]; HAPLN2 (IntAct/BioGRID) [PMID 32296183]; HBZ (IntAct/BioGRID) [PMID 32296183]; HDAC4 (IntAct/BioGRID) [PMID 32296183]; HDAC7 (IntAct/BioGRID) [PMID 32296183]; HGS (IntAct/BioGRID) [PMID 32296183]; HOXB5 (IntAct/BioGRID) [PMID 32296183]; HOXB9 (IntAct/BioGRID) [PMID 32296183]; HOXC8 (IntAct/BioGRID) [PMID 32296183]; IL16 (IntAct/BioGRID) [PMID 32296183]; INO80B (IntAct/BioGRID) [PMID 32296183]; ISCU (IntAct/BioGRID) [PMID 32296183]; JMY (IntAct/BioGRID) [PMID 32296183]; JRK (IntAct/BioGRID) [PMID 32296183]; KANK2 (IntAct/BioGRID) [PMID 32296183].
GOLGA6L9 interacts with KCTD9 (IntAct/BioGRID) [PMID 32296183]; KLHL35 (IntAct/BioGRID) [PMID 32296183]; KRT1 (IntAct/BioGRID) [PMID 32296183]; KRT75 (IntAct/BioGRID) [PMID 32296183]; LAGE3 (IntAct/BioGRID) [PMID 32296183]; LENG1 (IntAct/BioGRID) [PMID 32296183]; LGALS4 (IntAct/BioGRID) [PMID 32296183]; LMO3 (IntAct/BioGRID) [PMID 32296183]; LMO4 (IntAct/BioGRID) [PMID 32296183]; LYSMD1 (IntAct/BioGRID) [PMID 32296183]; M1AP (IntAct/BioGRID) [PMID 32296183]; MAB21L2 (IntAct/BioGRID) [PMID 32296183]; MBD3 (IntAct/BioGRID) [PMID 32296183]; MBD3L2 (IntAct/BioGRID) [PMID 32296183]; MFAP1 (IntAct/BioGRID) [PMID 32296183]; MOS (IntAct/BioGRID) [PMID 32296183]; MRPL11 (IntAct/BioGRID) [PMID 32296183]; MYOZ3 (IntAct/BioGRID) [PMID 32296183]; NAB2 (IntAct/BioGRID) [PMID 32296183]; NDUFAF3 (IntAct/BioGRID) [PMID 32296183]; NSMF (IntAct/BioGRID) [PMID 32296183]; NTAQ1 (IntAct/BioGRID) [PMID 32296183]; NXF1 (IntAct/BioGRID) [PMID 32296183]; NXT2 (IntAct/BioGRID) [PMID 32296183]; ORC1 (IntAct/BioGRID) [PMID 32296183].
GOLGA6L9 interacts with PATZ1 (IntAct/BioGRID) [PMID 32296183]; PCDHB14 (IntAct/BioGRID) [PMID 32296183]; PHF1 (IntAct/BioGRID) [PMID 32296183]; PIN1 (IntAct/BioGRID) [PMID 32296183]; PKN1 (IntAct/BioGRID) [PMID 32296183]; PNMA5 (IntAct/BioGRID) [PMID 32296183]; POLL (IntAct/BioGRID) [PMID 32296183]; POLR1C (IntAct/BioGRID) [PMID 32296183]; POU6F2 (IntAct/BioGRID) [PMID 32296183]; PPP1R18 (IntAct/BioGRID) [PMID 32296183]; PRKAB2 (IntAct/BioGRID) [PMID 32296183]; PRPF18 (IntAct/BioGRID) [PMID 32296183]; PRPF31 (IntAct/BioGRID) [PMID 32296183]; PWWP2B (IntAct/BioGRID) [PMID 32296183]; RANBP3L (IntAct/BioGRID) [PMID 32296183]; RASSF10 (IntAct/BioGRID) [PMID 32296183]; RIN1 (IntAct/BioGRID) [PMID 32296183]; RLN1 (IntAct/BioGRID) [PMID 32296183]; RNF39 (IntAct/BioGRID) [PMID 32296183]; RNPS1 (IntAct/BioGRID) [PMID 32296183]; RTP5 (IntAct/BioGRID) [PMID 32296183]; SCAND1 (IntAct/BioGRID) [PMID 32296183]; SCNM1 (IntAct/BioGRID) [PMID 32296183]; SH2D4A (IntAct/BioGRID) [PMID 32296183]; SHC3 (IntAct/BioGRID) [PMID 32296183].
GOLGA6L9 interacts with SLIRP (IntAct/BioGRID) [PMID 32296183]; SLX9 (IntAct/BioGRID) [PMID 32296183]; SMARCD1 (IntAct/BioGRID) [PMID 32296183]; SMARCE1 (IntAct/BioGRID) [PMID 32296183]; SNAI1 (IntAct/BioGRID) [PMID 32296183]; SSX5 (IntAct/BioGRID) [PMID 32296183]; STAMBPL1 (IntAct/BioGRID) [PMID 32296183]; STK25 (IntAct/BioGRID) [PMID 32296183]; SUOX (IntAct/BioGRID) [PMID 32296183]; SUV39H1 (IntAct/BioGRID) [PMID 32296183]; SUV39H2 (IntAct/BioGRID) [PMID 32296183]; TACO1 (IntAct/BioGRID) [PMID 32296183]; TBC1D30 (IntAct/BioGRID) [PMID 32296183]; TCEANC (IntAct/BioGRID) [PMID 32296183]; TEAD4 (IntAct/BioGRID) [PMID 32296183]; THAP7 (IntAct/BioGRID) [PMID 32296183]; TJAP1 (IntAct/BioGRID) [PMID 32296183]; TLE5 (IntAct/BioGRID) [PMID 32296183]; TLX3 (IntAct/BioGRID) [PMID 32296183]; TMSB4X (IntAct/BioGRID) [PMID 32296183]; TPRX1 (IntAct/BioGRID) [PMID 32296183]; TRAF3IP3 (IntAct/BioGRID) [PMID 32296183]; TRAF4 (IntAct/BioGRID) [PMID 32296183]; TRIM14 (IntAct/BioGRID) [PMID 32296183]; TSEN54 (IntAct/BioGRID) [PMID 32296183].
GOLGA6L9 interacts with TSFM (IntAct/BioGRID) [PMID 32296183]; TSGA10IP (IntAct/BioGRID) [PMID 32296183]; TSPYL4 (IntAct/BioGRID) [PMID 32296183]; TTC23 (IntAct/BioGRID) [PMID 32296183]; TXN2 (IntAct/BioGRID) [PMID 32296183]; TYK2 (IntAct/BioGRID) [PMID 32296183]; UBASH3A (IntAct/BioGRID) [PMID 32296183]; UBL4B (IntAct/BioGRID) [PMID 32296183]; UBTFL1 (IntAct/BioGRID) [PMID 32296183]; USHBP1 (IntAct/BioGRID) [PMID 32296183]; USP2 (IntAct/BioGRID) [PMID 32296183]; VEZF1 (IntAct/BioGRID) [PMID 32296183]; WDR25 (IntAct/BioGRID) [PMID 32296183]; ZBTB16 (IntAct/BioGRID) [PMID 32296183]; ZBTB24 (IntAct/BioGRID) [PMID 32296183]; ZFHX3 (IntAct/BioGRID) [PMID 32296183]; ZFP1 (IntAct/BioGRID) [PMID 32296183]; ZGPAT (IntAct/BioGRID) [PMID 32296183]; ZKSCAN3 (IntAct/BioGRID) [PMID 32296183]; ZMAT2 (IntAct/BioGRID) [PMID 32296183]; ZNF124 (IntAct/BioGRID) [PMID 32296183]; ZNF155 (IntAct/BioGRID) [PMID 32296183]; ZNF165 (IntAct/BioGRID) [PMID 32296183]; ZNF17 (IntAct/BioGRID) [PMID 32296183]; ZNF20 (IntAct/BioGRID) [PMID 32296183].
GOLGA6L9 interacts with ZNF205 (IntAct/BioGRID) [PMID 32296183]; ZNF230 (IntAct/BioGRID) [PMID 32296183]; ZNF250 (IntAct/BioGRID) [PMID 32296183]; ZNF264 (IntAct/BioGRID) [PMID 32296183]; ZNF32 (IntAct/BioGRID) [PMID 32296183]; ZNF329 (IntAct/BioGRID) [PMID 32296183]; ZNF35 (IntAct/BioGRID) [PMID 32296183]; ZNF410 (IntAct/BioGRID) [PMID 32296183]; ZNF414 (IntAct/BioGRID) [PMID 32296183]; ZNF417 (IntAct/BioGRID) [PMID 32296183]; ZNF438 (IntAct/BioGRID) [PMID 32296183]; ZNF444 (IntAct/BioGRID) [PMID 32296183]; ZNF446 (IntAct/BioGRID) [PMID 32296183]; ZNF479 (IntAct/BioGRID) [PMID 32296183]; ZNF48 (IntAct/BioGRID) [PMID 32296183]; ZNF490 (IntAct/BioGRID) [PMID 32296183]; ZNF497 (IntAct/BioGRID) [PMID 32296183]; ZNF524 (IntAct/BioGRID) [PMID 32296183]; ZNF552 (IntAct/BioGRID) [PMID 32296183]; ZNF557 (IntAct/BioGRID) [PMID 32296183]; ZNF574 (IntAct/BioGRID) [PMID 32296183]; ZNF578 (IntAct/BioGRID) [PMID 32296183]; ZNF580 (IntAct/BioGRID) [PMID 32296183]; ZNF581 (IntAct/BioGRID) [PMID 32296183]; ZNF587 (IntAct/BioGRID) [PMID 32296183].
GOLGA6L9 interacts with ZNF599 (IntAct/BioGRID) [PMID 32296183]; ZNF624 (IntAct/BioGRID) [PMID 32296183]; ZNF628 (IntAct/BioGRID) [PMID 32296183]; ZNF629 (IntAct/BioGRID) [PMID 32296183]; ZNF648 (IntAct/BioGRID) [PMID 32296183]; ZNF669 (IntAct/BioGRID) [PMID 32296183]; ZNF696 (IntAct/BioGRID) [PMID 32296183]; ZNF764 (IntAct/BioGRID) [PMID 32296183]; ZNF785 (IntAct/BioGRID) [PMID 32296183]; ZNF792 (IntAct/BioGRID) [PMID 32296183]; ZNF80 (IntAct/BioGRID) [PMID 32296183]; ZNF835 (IntAct/BioGRID) [PMID 32296183]; ZNF837 (IntAct/BioGRID) [PMID 32296183]; ZNF844 (IntAct/BioGRID) [PMID 32296183]; ZNHIT1 (IntAct/BioGRID) [PMID 32296183]; ZSCAN23 (IntAct/BioGRID) [PMID 32296183]; ZSCAN26 (IntAct/BioGRID) [PMID 32296183].